Organism: Caenorhabditis elegans
Source: WormEnrichr library Coexpression Predicted GO Biological Process 2018
Set type: genes predicted for the term from their co-expression with genes already linked to it

Genes (157):
acy-1 acy-3 aex-3 alg-1 apa-2 apl-1 asd-2 atgp-1 B0198.3 bug-1 C17H11.6 C24A8.6 camt-1 ccb-1 ceh-20 che-3 clip-1 cpna-5 csnk-1 daf-1 daf-19 daf-3 daf-5 dct-1 dep-1
dlg-1 dlk-1 dpy-23 dsh-1 dyc-1 dyn-1 eat-16 ebax-1 egl-19 egl-30 egl-44 exc-5 exc-7 F10E7.9 F47G4.4 F54D1.6 fbxl-1 fos-1 frm-3 ftt-2 gakh-1 gap-2 gar-3 gbb-1 gid-2
gpb-1 hda-4 hif-1 hlb-1 hlh-30 ikb-1 ipla-2 jac-1 jmjd-3.1 jnk-1 jph-1 kin-20 kin-29 klc-2 ksr-1 ldb-1 let-526 lgc-39 lgl-1 lin-14 lin-17 lin-59 lit-1 lrch-1 madd-2
magi-1 mapk-15 mig-10 mig-15 mlk-1 myrf-2 ncl-1 nhr-3 nhr-49 nhx-5 nipi-3 nlg-1 nsy-1 obr-3 olrn-1 pac-1 pha-4 pkc-1 plc-1 plx-2 pmk-3 pros-1 pry-1 puf-9 rgl-1
rgs-1 rpm-1 rrc-1 sad-1 sax-3 sdn-1 sdpn-1 sek-1 sem-4 shn-1 slo-1 sma-9 smp-1 snf-1 snf-11 snx-27 sor-1 spc-1 sqst-1 sup-12 sup-37 syd-1 syd-2 syg-1 syx-2
toca-1 tol-1 tpa-1 ttx-1 uig-1 unc-10 unc-103 unc-108 unc-115 unc-13 unc-14 unc-16 unc-18 unc-2 unc-36 unc-43 unc-44 unc-49 unc-5 unc-51 unc-53 unc-70 unc-73 unc-83 unc-9
unc-94 vab-3 Y67D8C.9 zag-1 ZC190.4 zfh-2 zfp-1

Set: dephosphorylation (GO:0016311)
